Organism: Homo sapiens
Source: miEAA, miRTarBase mature

microRNAs (2):
hsa-miR-335-5p, hsa-miR-532-3p

microRNA set: PPP3R2
